Disease: nephronophthisis 9
Species: Rattus norvegicus
Database: Alliance of Genome Resources disease annotations
Description: A nephronophthisis that has material basis in homozygous mutation in the NEK8 gene on chromosome 17q11.
Identifier: DOID:0111120
Synonyms: NPHP9
Parent terms: is a nephronophthisis
Evidence codes: IAGP association of genotype and phenotype; IEA electronic annotation

Associated genes (1):
- Nek8 (NIMA-related kinase 8): implicated, IAGP PMID:22899815; IAGP (Nek8<lpkArc>) PMID:22899815 | implicated via orthology, IEA based on NEK8 (Hsa)
